Organism: Homo sapiens
Source: ChEA3 tissue library, liver
Content: genes co-expressed with the factor in samples of this tissue

Co-expressed genes (300):
RBM6 FNBP4 SRSF11 TIA1 CEP95 RGPD6 ZNF44 OFD1 NKTR ZNF419 NPHP3 ZNF160 PRPF39 ZNF558 PNISR RBM39 ZNF700 ANAPC4 SF3B1 ZNF266 CCNT2 ZNF225 GOLGA8B TSC1 GOLGA6L4
RSRP1 DMTF1 DCAF5 ZNF75D FAM111A CENATAC CLK4 RBM5 TUT4 ZNF548 ZNF10 ZNF84 ZNF182 CLK1 HERC2P9 AHSA2P TTC17 CEACAM19 PPP4R3A WDR27 MYSM1 ZNF211 LRRC39 THOC1 ZNF248
WDR59 ZNF177 TRIM52 PTBP2 LUC7L3 PHF8 ZNF671 POLI MALT1 N4BP2L2 OGA CCNL2 NPIPB9 SUPT7L TNRC6A PUM2 PDCL3P4 PAXBP1 ZNF667 TTC14 FAM193B NR2C2 CAPRIN2 ZNF841 SMG1P7
STAT2 TMEM50B CPT1B YTHDC1 GPBP1L1 SOS1 ZNF334 CREBZF ZNF875 ZNF493 VN1R51P ZNF418 ZNF223 TRA2A TBC1D3K RAB17 ZBTB40 AFDN PPP1R21 ZNF432 NRDC CDK13 RBBP6 GPBP1 WASH6P
ZNF326 RP11-488L18.4 NR2C1 SRSF5 ZC3H7A LMBR1L PRSS46P BTAF1 GSDMB ZNF655 LIG4 WASH2P TTLL2 ZNF767P HDAC6 ZMYM6 PARP6 HEATR5B WASH5P SUGP2 CAPN12 GAS2L1P2 CDK5RAP3 ZKSCAN1 ALG13
ZNF189 GOLGA6L9 NSUN5P1 MSANTD2 ZKSCAN8 PCMTD2 NAP1L4P1 SREK1 FBXO11 SENP6 TSPYL2 WDR11 HNRNPDL NPIPA1 MARCHF6 UBN2 RBM25 TENT2 RBAK AC074141.3 PRDM10 DRAXINP1 RP11-420K14.1 EP400P1 GOLGA8A
ZNF195 ATF7IP2 ZNF226 ZNF234 CEP43 STX16 MBTD1 ZNF577 ZFP14 GRIPAP1 WSB1 ZNF83 CCDC14 SPG7 HP1BP3 PCF11 SEC31B LUC7L MIS12 FAM9A NPIPB4 ZC3H11A RBM26 BRWD1 RGL3
KRIT1 OCRL PABIR2 ZNF251 FBXO38 SRRM2 ZNF440 PKP4 HERC2P2 PNN HSP90B1 RP3-407E4.2 SATB1 ZDHHC17 SNRNP70 CDK11A MSTN ASXL1 FAM76B AP1G1 SRSF4 PPWD1 ZNF780B ZSCAN30 TIGD7
CELF1 RP11-599B13.9 CRELD1 AC013268.3 ATG14 S100PBP MAPK8IP3 IKZF4 GEN1 GUCA1B CDRT4 COL4A5 PLEKHH1 PRPF38B PAN2 UBAP1L SLC25A36 ZNF514 CXCL17 TRIM66 RP11-231C14.4 MST1 REV1 ZNF621 SLC1A3
DNHD1 ZNF761 OCLN GTF2IP20 NPIPB3 FYB2 ZC3H14 MIER3 FOXJ3 RP11-417L14.1 RAP2C ZNF606 ZNF547 HOOK3 ZMYM3 ATG2B SMARCA1 LCN9 ZRANB2 RCOR3 LGI4 ZNF561 TBC1D3L NFATC2IP PALMD
MIA-RAB4B DDX17 C5 FYRD1 DCUN1D4 CH507-9B2.9 TRPV1 POGZ PDE8A GOLGA2P5 MSL1 ZNF799 LGSN UBQLNL ZBTB48 ORC2 RBM33 RSRC2 DCAF8 USP48 ZNF789 CEPT1 PTAR1 ZNF833P BRAF
ZNF510 CLSTN3 GRB10 SLC25A27 B4GALNT2 ARGLU1 ZSCAN4 RNF146 OR8Q1P SETD5 CROT CCDC150 PDIA4 MS4A18 CHKA ABCD4 TNKS2 RFX6 ZNF776 OTX2 CHD2 MTMR4 CH17-248H7.2 BIRC2 EGFL8

Transcription factor: ZNF224 (zinc finger protein 224)
